# Telecanthus

Organism: Homo sapiens
Source: Enrichr library DisGeNET
Set type: genes associated with a disease
Resource: https://www.disgenet.org

Genes (95):
PIK3R1, FBN1, CHRNG, ACTG1, ACTB, ETFB, ADAMTS18, FOXL2, NOTCH2, GLI3, DSE, ETFA, FGFR3, EFNB1, HNRNPU, ZSWIM6, CCND2, RAPSN, GJA1, MID1, MYH3, TAPT1, B4GALT7, XRCC4, NSUN2,
ETFDH, VPS33A, TBX1, FGFR2, ALG9, ANKLE2, TBL1XR1, IFT122, UFD1, AKT3, HHAT, UBE3B, IFT52, ARVCF, SOX10, PIK3R2, PTH1R, NRAS, WDR35, MAP2K2, SEC24C, DOCK7, ANKH, RNF125, KCTD1,
DOK7, SPECC1L, KIFBP, COL3A1, RPS6KA3, COLEC11, ANKRD11, CRIPT, CHST14, RREB1, OFD1, CCNQ, H1-4, LIG4, ZMPSTE24, FGFR1, SKI, HIRA, LMNA, B3GALT6, STAC3, MASP1, COL5A1, MAP3K7, JMJD1C,
TFAP2A, HRAS, CDH11, COLEC10, RAB23, MUSK, TWIST2, DDHD2, C2CD3, PAX3, ALX4, ZNF148, COMT, KRAS, SNAI2, EFTUD2, ATRX, FGF10, GP1BB, HECW2
